Organism: Bos taurus
Source: Gene Ontology annotations
Aspect: molecular function
Evidence codes: IBA biological aspect of ancestor; IEA electronic annotation

Genes annotated directly (3):
- GPHN (gephyrin): enables, IEA
- MTARC1 (mitochondrial amidoxime reducing component 1): enables, IBA; IEA
- MTARC2 (mitochondrial amidoxime reducing component 2): enables, IBA; IEA

GO term: nitrate reductase activity
Catalysis of the reaction: nitrite + acceptor = nitrate + reduced acceptor.
Identifier: GO:0008940
Parent terms: is a oxidoreductase activity, acting on other nitrogenous compounds as donors
